lobula intrinsic neuron
Drosophila melanogaster, Alliance of Genome Resources curated wild-type expression

Neuron that only innervates the lobula.

Identifier: FBbt:00003882
Synonyms: Li; lobular intrinsic neuron
Parent terms: is a adult optic lobe intrinsic neuron
Child terms with annotated genes: lobula intrinsic neuron Li1 (1); lobula intrinsic neuron ChaLinew1 (1)

Genes expressed here (1):
- Gsc (Goosecoid): (adult stage, in situ reporter) PMID:26179639

Further genes annotated to more specific terms (2):
- ChAT (Choline acetyltransferase)
- VGlut (Vesicular glutamate transporter)
